GO term: D-glucose uniporter activity
Species: Sus scrofa
Database: Gene Ontology annotations
Description: Enables the transfer of a solute or solutes from one side of a membrane to the other according to the reaction: D-glucose(out) = D-glucose(in).
Identifier: GO:0015304
Synonyms: glucose uniporter activity
Parent terms: is a hexose uniporter activity; is a D-glucose transmembrane transporter activity
Aspect: molecular function
Evidence codes: ISS sequence or structural similarity

Genes annotated directly (1):
- SLC2A4 (solute carrier family 2 member 4): enables, ISS
